Organism: Homo sapiens
Source: Harmonizome dataset GO Biological Process Annotations 2023
Set type: biological process
Association: gene-biological process associations from curated gene annotations
Measurement: association by literature curation

Genes (50):
SPOCK1 MAPT LRP4 METTL14 CXCR4 ASCL1 KAT8 NEUROD1 GCM1 DCHS1 ERCC6 BTBD3 TRAK2 SIX4 DAGLB NTN5 ERBB2 NDUFS2 CDK5RAP2 TGFB2 THOC2 VXN APEX1 BTBD6 BTBD2
FAT4 EGFR ROGDI RITA1 CHAC1 MESP1 ERBB4 EPHB1 ERBB3 WNT2 GCM2 CLN5 WDR62 BTBD1 PRDM12 PALS1 TRAK1 CDK6 METTL3 ANXA1 CIT RYK LPAR1 PCSK9 SIX1

Set: neurogenesis
Generation of cells within the nervous system. (Gene Ontology, GO_0022008)
Link: http://amigo.geneontology.org/amigo/term/GO_0022008
